Organism: Homo sapiens
Source: Harmonizome dataset HPO Gene-Disease Associations
Set type: phenotype
Association: gene-phenotype associations by mapping disease genes to disease phenotypes
Measurement: association by data aggregation

Genes (57):
- ACAD9 (acyl-CoA dehydrogenase family member 9)
- AGK (acylglycerol kinase)
- BCS1L (BCS1 ubiquinol-cytochrome c reductase complex chaperone)
- CAVIN1 (caveolae associated protein 1)
- COA5 (cytochrome c oxidase assembly factor 5)
- COQ8A (coenzyme Q8A)
- COX10 (cytochrome c oxidase assembly factor heme A:farnesyltransferase COX10)
- COX14 (cytochrome c oxidase assembly factor COX14)
- COX20 (cytochrome c oxidase assembly factor COX20)
- COX6B1 (cytochrome c oxidase subunit 6B1)
- DNA2 (DNA replication helicase/nuclease 2)
- ENO3 (enolase 3)
- FASTKD2 (FASTK mitochondrial RNA regulator 2)
- FOXRED1 (FAD dependent oxidoreductase domain containing 1)
- GMPPB (GDP-mannose pyrophosphorylase B)
- GYS1 (glycogen synthase 1)
- ISCU (iron-sulfur cluster assembly enzyme)
- LAMP2 (lysosome associated membrane protein 2)
- LDHA (lactate dehydrogenase A)
- MGME1 (mitochondrial genome maintenance exonuclease 1)
- NDUFA1 (NADH:ubiquinone oxidoreductase subunit A1)
- NDUFA11 (NADH:ubiquinone oxidoreductase subunit A11)
- NDUFAF1 (NADH:ubiquinone oxidoreductase complex assembly factor 1)
- NDUFAF2 (NADH:ubiquinone oxidoreductase complex assembly factor 2)
- NDUFAF3 (NADH:ubiquinone oxidoreductase complex assembly factor 3)
- NDUFAF4 (NADH:ubiquinone oxidoreductase complex assembly factor 4)
- NDUFAF5 (NADH:ubiquinone oxidoreductase complex assembly factor 5)
- NDUFB3 (NADH:ubiquinone oxidoreductase subunit B3)
- NDUFB9 (NADH:ubiquinone oxidoreductase subunit B9)
- NDUFS1 (NADH:ubiquinone oxidoreductase core subunit S1)
- NDUFS2 (NADH:ubiquinone oxidoreductase core subunit S2)
- NDUFS3 (NADH:ubiquinone oxidoreductase core subunit S3)
- NDUFS4 (NADH:ubiquinone oxidoreductase subunit S4)
- NDUFS6 (NADH:ubiquinone oxidoreductase subunit S6)
- NDUFV1 (NADH:ubiquinone oxidoreductase core subunit V1)
- NDUFV2 (NADH:ubiquinone oxidoreductase core subunit V2)
- NUBPL (NUBP iron-sulfur cluster assembly factor, mitochondrial)
- PET100 (PET100 cytochrome c oxidase chaperone)
- PFKM (phosphofructokinase, muscle)
- PGAM2 (phosphoglycerate mutase 2)
- PGK1 (phosphoglycerate kinase 1)
- PGM1 (phosphoglucomutase 1)
- PHKA1 (phosphorylase kinase regulatory subunit alpha 1)
- PNPLA2 (patatin like domain 2, triacylglycerol lipase)
- POLG (DNA polymerase gamma, catalytic subunit)
- POLG2 (DNA polymerase gamma 2, accessory subunit)
- PUS1 (pseudouridine synthase 1)
- RRM2B (ribonucleotide reductase regulatory TP53 inducible subunit M2B)
- RSPH4A (radial spoke head component 4A)
- RSPH9 (radial spoke head component 9)
- SDHA (succinate dehydrogenase complex flavoprotein subunit A)
- SDHAF1 (succinate dehydrogenase complex assembly factor 1)
- SLC25A4 (solute carrier family 25 member 4)
- TACO1 (translational activator of cytochrome c oxidase I)
- TAFAZZIN (tafazzin, phospholipid-lysophospholipid transacylase)
- TWNK (twinkle mtDNA helicase)
- YARS2 (tyrosyl-tRNA synthetase 2)

Gene set: exercise intolerance
Link: http://compbio.charite.de/hpoweb/showterm?id=HP:0003546
